Factor: BRD1 (bromodomain containing 1)
Organism: Homo sapiens
Source: GTRD 20.06 (part 2 of 2)
Method: at least one ChIP-seq meta-cluster of the factor in the promoter, -1000 to +100 bp from the transcription start site

Bound genes, continued:
RIOK1, PLAU, CDH13-AS2, RRS1-DT, ATXN7L3, RPL11, MIR148A, CDC123, PNO1, WTAP, PSPC1, DLG3-AS1, WWTR1, S100A10, KLHL3, UBE3A, HNRNPH3, NSUN6, CDKL3, IRF2BPL, RREB1, SEC61B, UBTD2, PGP, MCM4,
NIPBL, RICTOR, DAAM1, MIR4522, PIGG, RASL11B, ASPHD1, NKIRAS1, PLAG1, NT5E, EPM2A-DT, SAFB2, DSC2, AC009133.4, ENSG00000223653, OSER1-DT, HEATR4, IGF2BP1, PATL2, PHF21B, LOC124904039, NECTIN1, CCT6A, PIP4K2A, SAMD13,
H2AC11, FGFBP3-AS1, NSUN2, RPLP0, RBBP5, NRIP1, SUGT1, CCND2, CTTNBP2NL, SKOR2, ENSG00000245322, B3GALNT2, PATL1, CDC14B, ENSG00000268364, BACC1, SNRPG, EEF1A1, PTRHD1, ACVR1C, ENSG00000270084, ENSG00000273571, MAP3K9-DT, ZNF800, LOC112268411,
SUPT3H, TGIF1, SEL1L3, KCNJ2-AS1, Z99572.1, LINC00466, HBP1, VPS13B-DT, AC093620.1, UTRN, ATP5MK, ANAPC10, AL138831.1, NRXN1, SNORD12C, MEIS2, TRMT112, STRIP2, CASP7, ZNF672, NUMA1, HMGB1, EIF2S1, KDELR1, ACADM,
SLAIN1, SNRNP27, ENSG00000236269, EVX1, GOT1-DT, PCNX4-DT, ERBB2, B9D1, PTK2B, BNC2-AS1, ZFAND4, ATF6-DT, RPL3, AC092944.1, ACVR1, FOS, PRICKLE2-DT, EAF2, PPM1H, PKP4, ZIC3, PBX2, ENSG00000234350, HAS3, AC093503.1,
MAPKAPK5, SRD5A1, CNOT12, THUMPD3-AS1, APP, ITK, MIR3190, RPS7, MIR3650, LDLR, ZNF561-AS1, BAHCC1, ENSG00000188365, RPL37, USF1, GAS1RR, UBE2K, PRCP, INTS6-AS1, PAQR9-AS1, KATNB1, CDC42BPA, PTCHD1, DHRS3, LTAP1,
MORF4L2, VCAN, DVL3, NBPF12, ENSG00000255513, ENSG00000262660, EBNA1BP2, ENSG00000274491, GNAS, JAKMIP2, POLR3C, PAPSS2, EWSAT1, EXOSC7, LOC105372969, MIR3193, LAMTOR5, MCM7, RBM38, WRAP53, VPS4B, KDSR-DT, NCSTN, EIF1B, ST6GAL1,
ZNF503-AS2, ENSG00000214559, AC009133.2, ATXN7L3-AS1, CDK14, ENSG00000254027, IMP3, JSRP1, ZNF652-AS1, NUP155, GTF2H1, GNG3, PNRC1, CCNB1IP1, BROX, RBX1, ENSG00000235108, QRSL1, TAF6, HECTD1, SOCS4, AC087623.2, PURA, SNHG29, SLC16A1,
ORC4, FOXL2NB, WAPL-DT, CBX2, ZNF606, SPCS2, ESYT2, YAP1, ROCK2, GALNT7, TRBJ2-3, SIAH2, RPL34-DT, ATG9A, EIF4A1, CTDSP1, AL691403.2, CENPO, TMEM217, NLGN1, GINS4, CEP95, GINS1, ZNF880, NAV2,
ENSG00000254762, ZNF514, ENSG00000196951, SLC25A19, THAP6, MORF4L1, ENSG00000225813, HIVEP1, CSTF3, C8orf34, PLXNC1, RNU2-17P, SLCO5A1-AS1, ADGRA3, RPL10, TATDN1, RASA1, USP6NL-AS1, SNORD15A, PNN, DNAH11, MIR933, ZC3HC1, CAMK2D, MED19,
LINC01956, AL138767.1, TRABD, VIPAS39, GPN1, GPATCH8, CHD1, COA6-AS1, ENSG00000234775, CACNB4, LOC105369885, DNAJC9, NR2E1, ENSG00000267179, MIR3613, JARID2-AS1, EIF4ENIF1, EGLN1, SNORA21B, EME2, LDHB, CDK19, NCAPG, AC009097.2, ACADL,
TMEM63B, OAZ1, ARK2N, MRPL24, ENSG00000283515, ZNF91, AC113194.1, ENSG00000277782, MUC3A, STT3B, ZNF521, APEX1, MRPS7, USP44, CCDC148, AC087752.3, GALK2, ZNF138, ACTN4, RBM5, H2BC12, SNORD49A, NTRK3, RCHY1, AL157904.1,
ENSG00000229970, APRT, MYO15B, RF02164, IRF2BP1, TM2D1, SCAANT1, ENSG00000254489, KIF20B, FRMD5, TATDN3, MRPS31P5, LRRC8A, AL354811.1, SIDT2, ILK, RPL9, FTX, GNA14, STXBP5-AS1, AL136309.4, SFRP2, SSB, ENSG00000256825, LOC101929538,
L1TD1, ASH1L, NOL6, TOR1B, COPS5, ENSG00000227036, AL138995.1, RGL2, PPP1R35-AS1, ZDHHC16, AC073389.1, TNFRSF10C, ARHGAP44-AS1, H4C2, CTDNEP1, ANO6, FAM184A, SV2C, KCNH8, CARS2, LRRFIP2, ADAM22, CKAP4, GAR1-DT, AL355306.2,
VGF, CHMP2B, MITD1, ARL15, C2CD3, ENSG00000279048, SYNCRIP, TP53INP1, RPS6, NEK8, ENSG00000185960, LINC00473, AC106789.1, MRTFA, COQ4, PTPRZ1, TRBJ2-4, NHLRC2, UCP2, CAMK2N1, RBM27, MTHFR, RPLP1, SPINT1-AS1, SH3RF3,
ENSG00000255198, ACKR2, ARID4A, WSB2, LOC105376805, HEATR1, RGMA, EZR-AS1, LTBR, PPP1R15B, POLE2, ALDH1L1, KCTD2, TIPARP, RPL28, ENSG00000258704, MRPL40, ITPR2, ITPR3, BTG1, SMC4, ENSG00000223745, TLCD1, SPDL1, SLC39A8,
ENSG00000280367, CXXC4-AS1, SPIN1, AL121761.1, TJP1, IRF2BP2, NFE2L2, NELL2, VMP1, SSR1, DIAPH3, C3orf52, MCL1, NPC2, PAX5, ACTN1, HAS2, CHN2, PACSIN3, CCDC157, AC003102.1, ENSG00000279692, URB2, EHBP1-AS1, TNFRSF10B,
LINC01414, TXNRD1, BLM, ISL1, EVX1-AS, AC005785.1, CECR2, SHPRH, PRDM6-AS1, MYO1E, VRTN, CCDC137, TM4SF19-AS1, PET117, H2AC15, OTX1, METTL4, GAS1, SMARCE1, PBX3, HYOU1, DPY19L3, KCNN1, ITGB8-AS1, CITED2,
SHROOM3, NBPF11, CHST2, LOC100533852, SNHG1, ENSG00000272933, GADD45G, TCEA1, ENSG00000259132, SUPT20H, FLJ38576, MIR191, DMTF1, DDX3X, NGEF, GPR137C, EEF1AKMT2, FBXO8, NEAT1, PTPRK, RMND1, ITGB1, ENSG00000280893, C1orf21, SHISA8,
MAPK10, ENSG00000260018, RAB10, RUNX1T1, RPF2, BEND6, RNVU1-21, FBXW11, CRADD, ENSG00000227959, VARS1, FANCL, CCDC91, SLC12A9, VAMP4, AL590787.1, SEMA3C, AC242426.2, PATZ1, ENSG00000279444, AC079305.3, ENSG00000233723, IRX2, JTB, C6orf132,
SBF2, SLC1A5, CRYGN, RNF145, ADGRL3, NUDT21, DESI2, FEM1B, PLXDC2, MIR4512, ARFGAP2, KLF5, SLFN11, SINHCAF, RBL2, ATXN7L1, USP46, ABCA7, EIF3E, PRKCSH, STRAP, AL513211.1, PDAP1, TFAP2C, EXT1,
LUC7L, MIR367, NFIX, IRS4, SNX33, SPATS2, SLC39A10, RPL14, CNIH3-AS2, C9orf72, GPR160, MIR124-1HG, IRX5, MIMS1, VPS26A, COPB2-DT, ADRA2A, IPO8, HIPK1, RARS1, SPHK1, HMGB2, NFATC4, ENSG00000223734, ENSG00000279925,
NME1-NME2, ATRNL1, DAD1, ADAMTS5, G3BP2, SOD1, WDR46, ENSG00000282413, STT3A-AS1, CD200, SPTAN1, AL392046.1, NDUFV2, AFG2A, TMEM243, NTM, MCF2L2, SLC27A6, ALDH5A1, AC107072.1, IGF2BP2, RAB30, TCF3, EFHB, SORCS3,
ENSG00000004866, CRACD, POLA2, GLT8D2, ZFAND5, ENSG00000145979, L3MBTL3, PEBP1, LNPEP, BCL11A, REPIN1, TSFM, ACBD5, ABTB3, LOC124901355, YES1, NKX3-1, SET, DCUN1D4, ENSG00000260213, TMEM150A, MTHFD1, IDH1-AS1, ABHD18, IMMT,
LAMTOR5-AS1, BCL3, TRIM33, AC008443.4, RASAL2-AS1, NECTIN3, PGAM1P5, ENSG00000267334, USP37, ENSG00000166848, SLC33A1, FZD2, GAD1, ACYP1, ENSG00000229388, PRSS16, UGDH-AS1, CREB3L4, FDXR, PARN, SNX5, RAB30-DT, SLCO5A1, RFWD3, SLC31A1,
SNRPF-DT, DNAJC9-AS1, XPO1, NPM1, ENSG00000267322, TSN, AL596094.1, USP22, FAM219B, MKRN1, MCU, CRLF1, TEPSIN, AC112907.3, AL132857.1, DNAAF6, PRP4K, LRIG3, CLOCK, BMP4, KRABD5, CEBPB-AS1, SNORD61, PGGHG, ATF7IP2,
DANCR, MED22, PLA2G4E-AS1, SAE1, ENSG00000265179, LVRN, FEZF1-AS1, TCAF1, GPR176-DT, USP8, SMURF2, LUC7L3, ENSG00000264575, RTN4, VARS2, DNAJC7, ENSG00000228265, LGR4, SLC25A21, USP38, ENSG00000250519, FKBP5, ESYT1, CDK7, ANKRD23,
ZNF695, SNAP91, PLPPR5, TRIM6, HNF1B, ENSG00000247381, IKBKB-DT, ANXA2R-AS1, AC092171.4, DSTN, ENSG00000279827, ACSS3, BMPR2, POP1, STX18-AS1, FBXL7, SH3RF1, DAP3, BRIX1, NR4A2, ENSG00000246263, C3orf38, RIC8A, ENTREP1, LINC02356,
GRIA4, CLSTN1, RGMB-AS1, THY1, ITGB5, BSG, ENSG00000272741, MINDY1, LRRC58, AC024909.1, COPG2, GGH, AC078846.1, ENSG00000231160, LOC105369147, CENPT, ENSG00000261431, AL157400.5, ZMYND8, BBIP1, APP-DT, KLHL20, UGDH, TTC39C-AS1, TESMIN,
CYP26B1, EFCAB6-DT, LRFN5, DKK3, MRPS28, EEF1G, ST3GAL6, HAPLN1, BRINP3, NUP107, SRGAP3, ID2, COL13A1, TMEM91, NRP1, VEZF1, MPV17, TBX3, SCARNA17, MLLT10, MED17, MRPL33, ROCK1, DCAF13, RPL26,
ENSG00000236333, NELL1, ENSG00000277108, CHD2, SERPINB6, SLC27A3, TPM1, ZNF92, EPC1, ZNF691-DT, GTF3C2-AS2, DAPK1, ENSG00000244239, AC073046.1, GPR143, DRAXIN, EIF4G1, TFIP11, SARS1, CLCN2, G3BP1, GPATCH11, TTC9-DT, TBR1, ANXA2R,
AC022364.1, ZNF575, DDIAS, AMIGO2, Y_RNA, DNAJC3, SNORA63B, SLC2A1-DT, KIRREL3, MFSD11, CAPN1-AS1, MIR7845, HERC1, RORA-AS1, CREB5, SOX21, PRMT9, SYT5, AC010336.1, PRPF40A, ENSG00000273734, LHX4, ITGB1BP1, ZNF248, ENSG00000271991,
RASSF8-AS1, AC007375.3, GABARAPL1, SDC2, AL031432.3, ENSG00000272525, MBD6, C9orf85, ADAM10, PRKAG1, POP4, TTC14-DT, GATAD2B, HIF1A, ADAMTS19, KCTD15, GLS, MIR4733HG, MAPKBP1, RNU6-92P, PRDX1, PRR12, FGF14-IT1, PJA2, ENSG00000231424,
MIR130AHG, BLCAP, RPS21, GOLGB1, HCP5, ZNF623, AP1S3, AC079834.2, AC006581.2, IFT80, PPP1R1B, ENSG00000206417, ZFAND1, KIAA1958, POLR2M, ATF1, SYN3, ZMIZ1-AS1, CTTNBP2, EPM2AIP1, COL25A1, RNA5SP155, TGFB2, TDP2, STK11,
ANKZF1, PLEKHA6, HMGCR, CRTC3-AS1, AC245140.2, KITLG, UBE4A, SOCS3-DT, PIGM, KIAA0753, SMAD5, LPXN, ZKSCAN8, HOXA1, ENSG00000271576, SAT2, CCDC140, SMIM15, HIVEP2, MIR4466, OTUD6B-AS1, CEBPZOS, FSTL5, DHCR24, ENSG00000232445,
OGA, SNORA50C, ZNF226, PROSER1, GATA6, ST7-OT4, SERPINI1, CMC4, SLC2A1, MYCN, ALCAM, ANP32E, FAN1, COMMD2, ADM, LIN52, COL11A1, PPP4R4, KLF10, SUPT16H, ENSG00000227540, CCT3, ZNF573, SNORA26, ZBED3,
MAVS, NEDD4L, ACAD9, GLI3, ENAH, ORMDL2, YAP1-DT, LOC100288637, RPL23A, AC008875.1, GSR, TACR3, SPTSSB, ENSG00000279198, LAMA4, DCBLD2, DIDO1, NDFIP2, AC003986.3, MIR6080, LRRC1, HNRNPF, VAX2, PPP3CA, RIPPLY2,
RBM33-DT, IKBKB, PCCA, ST3GAL1, BUD13, PRORP, PPP2R5E, SRRM1, RGS12, RGP1, PCDH7, SOBP, ZNF674, C5orf22, PRUNE1, PGLS-DT, ATR, YBX3, ANTXR2, MARVELD1, RPL6, YME1L1, ENSG00000272562, SCAMP1, ROBO1,
TPPP3, CHST3, THRB, ENSG00000254678, PFKM, ENSG00000233937, ENSG00000278020, ENSG00000271888, FBXO7, ENSG00000226819, DMTF1-AS1, HNRNPDL, C1orf141, ZMAT5, STEAP2-AS1, ENSG00000263307, ENSG00000249085, KCNG3, ACYP2, ENSG00000263620, ZNF345, PPP5D1P, ENSG00000224043, ZIC2, SOX14,
RPL13, FEZF2, COXFA4, ELP4, ENSG00000204685, KIAA1143, CDS1, ZNF565, NUDT4, GPRC5C, ENSG00000251445, FLRT2-AS1, GRHL2-DT, NUP62CL, USP7, HAS2-AS1, RNF103, C2orf76, RNVU1-2A, SATB2-AS1, TXNDC17, MYBBP1A, SMOC2, ENSG00000242242, TTC21A,
ANAPC5, FSIP1, NT5DC2, ENSG00000273062, CENPU, TCERG1, SNORA13, CMBL, ENSG00000258539, ABITRAM, HEATR5B, MRPS30, SLC43A1, FURIN, STAG3L3, FLVCR1-DT, PLCH1, ENSG00000213160, RSPO3, SLC39A14, ENSG00000272647, ATP6V1D, DDX17, ENSG00000235354, SAMD14,
SCARB1, ZMYND11, MSRB3, SLC16A12, BET1L, AP3S1, OST4, UPF3A, ENSG00000261242, AC134043.2, AC026202.3, AC010729.2, DUSP6, ELP6, SIM1, S100PBP, LRP4-AS1, ZNF277, ELAPOR1, ENSG00000279631, IER5, MRPS16, HERPUD1, TRAPPC6B, MN1,
EXD1, NOSIP, SLC20A1, ENSG00000228801, ANAPC7, HIRA, C5orf34, AP1G2, NRAV, TRIP13, TSPAN4, LINC01775, MRPS18C, SETD2, GNAQ, LMBR1, C19orf48P, GAS5, SNORD58B, LINC01159, OTX2, AKAP10, ZBED3-AS1, PDE5A, SSU72,
CASP3, ENSG00000274547, PLEKHJ1, AC078883.2, CD99L2, BHLHE41, TRIB1, PXT1, LUC7L2, RNF6, FOXO4, RUBCN, DLG1, PSMC3IP, SMC6, SAP30, AC079305.1, ENSG00000257718, HIST2H2AA3, ACOX1, PITX1, SLC25A11, SNORA65, TTC32, AC010320.1,
ZNF160, CCNT1, CCDC134, WASL, ENSG00000228043, PIKFYVE, AC010980.1, MACF1, AC002456.1, CCDC7, SKIL, PFAS, ZC3HAV1, SNRNP25, HERC3, ACTB, LOXL3, EN1, GDAP1, FZD6, CCDC121, MTCH1, DNAH3, AHCTF1, ZBTB14,
EPHA4, ENSG00000151067, MOAP1, TNS2-AS1, DAZAP1, NDC80, FERMT2, ENSG00000276722, TRAPPC6A, PACSIN2, SATB1, ETNK1-DT, CCDC127, CFAP298-TCP10L, CCN1, MYOZ3, HMGA1, RIOK2, FXYD7, CADPS, MAP7-AS1, RNF181, GSKIP, ERV3-1, SCN4B,
ENSG00000282682, SRSF10, APTX, MIR3939, ESRRG, RHOF, ADAMTS12, RALYL, VPS13B, ZNF207, LGI4, NR2C2, BEND3, GPHN, RHBDL3, DYNLRB1, ARL6IP1, TRIAP1, SLC39A6, CDC37L1, RBBP6, HSPB1, WDR1, IFT81, DYNLL1,
ARID1B, ENSG00000259467, RABGGTB, LRRC20, STXBP5, MTARC2, ENSG00000233836, TRAPPC8, SNORA3A, FBXO21, ACP2, ENSG00000263873, SNX16, PTPN4, ZSWIM7, KDM8, PTPRD-AS1, Z97353.2, H3-3A, ACOT7, AP001496.2, KCNJ5, ARMC5, RPAIN, AL359711.2,
USP7-AS1, LINC02931, ENSG00000268790, ZNF581, DNA2, DOLPP1, GDF5, UGP2, USP34-DT, INTS7, FOXJ2, SEMA6A, ZNF8, RPS19BP1, MCUB, NLGN4X, CCDC51, FAM135A-AS1, SNAP25, RAPGEF2, VIRMA-DT, PTCH1, GSE1, GLUD1P2, NUDCD2,
PPP1R11, ABLIM1, RBPJ, POLH, ATPSCKMT, C1QBP, ODAD2, DPH5, MUC20, GAPDH, LCMT1, HSPE1, CSTF3-DT, EXOSC1, COL25A1-DT, ST20, BOC, PDXDC1, PHTF2, GOSR1, MRPL12, CDH3, TLNRD1, ENSG00000145391, KCTD3,
BLOC1S3, ALG13, FUT9, MFSD8, HIST1H3B, BCL11B, ENSG00000152926, THAP9, ZNF781, ZNF8-DT, CTCF, ABI1, TMTC1, CSAD, LIN7A, MED18, PEX12, BZW2, AL359878.1, ATF3, ENSG00000258048, PROM1, RPL22L1, UAP1L1, GALNT17,
RBM6, TERF1, AC127002.2, AL645939.4, FBXO44, TMED5, ZMYM2, YWHAZ, MIR6720, TMEM11-DT, HOXD3, LRRC41, NCK1-DT, LOC124904695, SPSB3, TRMT6, PPP4R3A, RCN1, PYCR2, CREB3, C1orf50, PRDX2, ENSG00000279781, SPPL3, NFIB-AS1,
SUGT1P4-STRA6LP, EXO1, CYP27C1, ENSG00000257327, WDR33, PIDD1, ARL6IP6, ERICH6-AS1, CDX2, CRYZ, ENSG00000277967, NUFIP2, LOC124901405, UHRF2, ZNF273, PCMTD1, CFAP61, SEC22C, AC069148.1, DACH1, SOX6, MYNN, TBC1D1, VLDLR, FBXL5,
AC108693.2, SACM1L, RAB4A-AS1, EPC2, SNORA84, NUDT6, SLC30A2, VSIG10, NCBP2AS2, AC005224.1, STXBP4, PCBP1-AS1, EMSY, ESCO2, LETM2, CPSF3, GRIN2A, KPNA2, TRMT5, ENSG00000277311, TMEM178B, ATP5MG, PRDM8, EIF3J-DT, MID1IP1,
SRRM2-AS1, PIGK, SIRAL1, LINC00471, TXNIP, PLSCR1, HNRNPH1, SMAD7, SNX10, JPX, MMP14, NDUFB1, ENSG00000257126, PURPL, MIR5087, TUG1, CDH13, ASH1L-AS1, AL161421.1, ENSG00000268750, ENSG00000237945, YY1, TUBG1, ZNF606-AS1, PARG,
ZNF639, RPL24, TRIP6, RBM33, TMEM69, THAP5, ARHGEF7, PPIG, ZNF576, PPP1R13L, VASP, ADAM33, ECHDC1, PLPP5, SHBG, MLH1, CHRNA7, ZBTB37, CPNE8, PIK3CA, AP001267.2, TRIM8, TLK2, DDX52, RERE,
SCAF8, BICDL2, SYDE2, ENSG00000280152, ENSG00000139323, SREK1, PCDH9, NRN1, ENSG00000233108, CNBP, WAC, HK2, GLB1L3, SPATA1, MIR4674, MSH3, HLA-V, FRYL, RRP15, AP3B1, PPP1R12A, ZNF532, DHX15, CCDC117, VSNL1,
CYB5A, ENSG00000245552, YTHDF2, UBE2N, ENSG00000237021, PEX16, ENSG00000120709, ZNF274, CDC25C, ENSG00000260742, LMO7, ZNF189, ALG8, FOXB1, PSME3, ENSG00000279114, PRPF39-DT, TAF11, ZBTB5, SAP18, RBM34, HNRNPC, SPEN-AS1, SPOCK3, NR5A2,
ATP2C1, TIGD4, ENSG00000250344, AMFR, ENSG00000230910, GADD45A, NEUROG3, ENSG00000178636, ROSSALIND, RMST, MARCHF4, TRMU, ZDHHC7, ITM2C, AC090826.2, ABCF2, ATXN2, ZNF385D, MKX, MIR2276, SEZ6L2, C11orf71, FGF5, GNAS-AS1, MRPL20,
AC011500.3, MTRES1, FOXP1, ZBTB35, CDNF, OXA1L, LOC100507250, PSMG2, EZR, ITPRID2, RAB13, SRSF1, U2SURP, LINC00960, CEP250, GLUL, DALRD3, WWC2, FKBP11, IARS1, TAF9, ELOVL2-AS1, CSNK2A2, TNNT1, UBAC2-AS1,
HDLBP, NMU, RND3, ATL1, PLS1, AMD1, PPT2, EIF2A, CYB5B, TUBB6, SNHG8, MECOM, TNFRSF10D, PPM1L, ACAD11, AC083880.1, JPT1, AC069185.1, HMMR, SIL1, NSL1, UBXN2A, CNNM3, CDC42EP3, EBAG9,
SKIDA1, SMAD1, ENSG00000214796, MBLAC2, DPAGT1, GPRC5A, TAP1, HAAO, PVT1, ENSG00000270344, KLHL21, IRF3, KCTD20, METTL13, FAM169A, ENSG00000256879, EIF5B, TBXT, NTF3, INVS, ZNF670-ZNF695, C17orf75, LIMD1, CT75, CFAP276,
ENSG00000273345, COPZ1, ZNF681, ECPAS, ZBTB25, CCDC107, ZRANB2-DT, ZNF143-AS1, TMEM147, AP1S2, MTA3, HMGN1, DLEU2, RNF139-DT, GCM2, UBC, AC008494.3, C1RL, TLE4, WDR53, AQR, PFN1, AC022509.3, SEPTIN7, NRDC,
ENSG00000236514, MIR4795, SIAH1, ENSG00000254010, ENSG00000272476, ENSG00000267395, IRX3, NAA16, SLC44A3, RORB, SOD2, LRRC8D, LGR4-AS1, PAX6, BSCL2, LARGE1, ENSG00000259115, KCTD9, ENSG00000276229, ZNF423, CELF4, PPP2R3C, SERINC5, CYP39A1, MIR1915,
KIF23-AS1, ENSG00000262302, PGLS, AC021016.3, C4orf33, AC130343.2, PAPOLA, LAYN, LACC1, ENO3, UBA5, WWP1, NUP42, SGMS2, KMT2E, AC006148.1, IFT74-AS1, ZNF891, CCDC183-AS1, DPYSL3, NPAT, ENSG00000233672, VPS28, NCKAP5L, ESR2,
TRIB2, EMD, SMARCA2, LOC124900193, BAG4, UTP4, RMI1, KLF3, LMO7-AS1, ZNF331, PSMD11, RPS14, MAIP1, GCNT2, PCYT1A, DMC1, ELP5, XRRA1, PRKG1, GSTP1, ATM, PABPC4, ENSG00000250938, ENSG00000266955, HNRNPA2B1,
KRAS, CABYR, ENSG00000259430, TRIM45, NR2F2, ENSG00000225511, CTH, ZNF775, RAB35, ENSG00000271714, SUV39H2, RELCH, MAP4K3-DT, DDIT4, TXNDC9, AMPD3, LEF1, LINC01224, PTDSS1, BFSP1, HECW1, ZNF292, MLPH, LRP3, MIR3153,
ETAA1, AURKA, CDK9, NOVA1-DT, ENSG00000255508, ARFIP1, NSRP1, SLC20A2, AP000894.4, AKAP2, RPS25, ANKRD11, PPP1R12A-AS1, PLCG1-AS1, GPRIN2, CXCR4, WDR37, NACA, CIRBP, TRAPPC4, COBL, ISCA2, ELOA-AS1, EEF1E1, PSMD14-DT,
MTAP, LINC00261, PTGES3L, TRMT2A, ZNF143, AC022098.2, ZNF608, CALM2, DENND2A, LINC01126, MOCS3, FSAF1, LHFPL6, FAS, AC034102.3, FOXN3, AL138966.2, ENSG00000177822, SMG7-AS1, SH3BP5, ENSG00000267422, MSMP, KCNC4, ENSG00000255045, ENSG00000279641,
TSC22D1, TBC1D31, NMNAT1, ANKRD31, DSP-AS1, KANSL2, ZC3H15, MEX3A, MAN2C1, WNT5A-AS1, ZFP36L2, FAM76B, MED14, CYTH1, CPSF2, MEF2A, CIP2A, VPS37A, STIP1, DPY19L2P1, BRD1, CD164, DCAF16, ZEB2-AS1, B4GAT1,
ARID2, LOC101928053, NPAS3, SRSF2, EFCAB6, HDAC2, SLC9A5, AJUBA, MGME1, UBE4B, B4GAT1-DT, DDR1, AP5M1, TRAPPC2L, SOS2, ENSG00000259700, IFNLR1, CCNL1, ENOPH1, SNORD24, RNF13, POC5, PHF2, ADAR, CNOT2,
ENSG00000271918, TNRC6A, SGMS1, UBE2E3, BUD13-DT, MCM9, CHCT1, CAV2-DT, PHLDA1-AS1, SETD9, METTL15, PCDHAC2, ANO2, SMO, PHACTR1, C1RL-AS1, IQCK, NFATC3, LINC00240, TMEM258, SNORA24, ACIN1, PAX7, ARHGAP21, EXOC2,
BEND4, CEP57, PPP4R3B, KCTD8, TULP3, TMEM182, GAS2, CD101-AS1, ZNF675, JAK2, POLQ, ENSG00000225850, SPOPL, PSMA1, DUBR, PITPNC1, ANKRA2, MRPL34, CBLL1, LOH12CR2, AC091133.3, MKLN1, TNC, SCAMP1-AS1, ATP1B3,
STX10, FAR2, GRSF1, IFI27L1, LBX2, STC2, SERPINE2, AC084018.2, DNAAF10, PTK2, FBN3, RNU2-2, RPA3, AK6, RACK1, ATP5F1A, TAGLN3, BMP2K, ENSG00000270673, IWS1, STAM, PPP1R8, NCK1, DLST, ENSG00000186184,
ASH2L, KDM6B, EMC3, CALM3, DUSP4, AL512380.2, MRPL21, NOP56, PROX1-AS1, INTS6, H2BC7, ARHGEF40, COPS4, AL353708.3, MRPL43, N4BP2, CAPRIN1, BZW1, AF213884.3, ZNF536, AL161756.1, SLC37A4, TSPAN11, AC008115.3, C2CD2L,
ZFC3H1, SIX6, RO60, NDRG2, ENSG00000226386, MAFF, FBXO11, EIF2AK3, RPF1, ENSG00000260342, CIT, ENSG00000232480, GATC, WDR20, HDAC3, CLN8, SNORA14B, PRRT1, LSM5, ENSG00000272931, PRRT2, ZNF836, TNS1, STEAP2, EIF4E2,
EXTL2, TCAIM, METTL9, ENO1-AS1, ZNF8-ERVK3-1, TIMM23, RPS21-DT, TMEM26-AS1, MPPED2, UQCC6, STARD6, RNF167, FGFR1OP2, SETD6, TMPO, ETV1, ZNF195, ZBED5, PTBP1, EIF4A2, NCKAP1, MYBL1, ABCG8, CCND2-AS1, MIR193B,
CDCA5, DNAJC22, GNG4, LEF1-AS1, BCL6, AC074212.1, KCNT2, ZNF766, FIRRM, FGF12, HSD17B12, CEP152, LINC00237, CARHSP1, CCDC14, POLR2G, HEY2, PXN-AS1, PEX14, SNHG32, NAP1L4, MIS12, CETN3, ENSG00000231154, EMG1-1,
ENSG00000133961, RBPMS, TLE3, TMEM14C, PTPRA, WDR77, WHRN, CNMD, RBM25, ATP5MF, MEIS3, ALDH6A1, OSR2, POLR1B, RRN3, APOLD1, MBIP, NCK2, THOC7, RAB3C, PTEN, POU3F2, LRR1, FBXL14, PAGR1,
LONRF1, PABPN1, ENSG00000274934, GSPT2, CELF2, ENSG00000260101, GATA3, KRIT1, NR1H3, ABHD6, LARP4, AC104472.1, ENSG00000258677, SPATA20, GRID2, KNSTRN, STK17B, ABCA11P, ENY2, MRPL20-AS1, GTF3C6, TRA2B, CEP83-DT, ENSG00000254791, H3C12,
FBXO30, GFOD1, TCF21, FLJ13224, FOXD1, MRAS, GIPC2, MXI1, SHISAL2B, MTA1-DT, NXPH1, C16orf54, OLIG2, RAP1GDS1, MPHOSPH8, FOXN3-AS1, EDNRA, ZIC4, RUFY3, NKX2-8, CCDC28B, PROX1, FAM227B, DNAAF1, PTGES2-DT,
HSP90AA1, DCAF11, BAZ2B, AC048341.2, ENSG00000253320, NKX6-1, SLIRP-OT1, NOVA1, SNORD12B, NTNG1, NPY, TSPAN10, HMX1, ENSG00000279694, GATA2, COG1, CBX4, USP53, SEMA3A, BBX, RBM15-AS1, TMX2-CTNND1, ABHD17B, SULT6B1, RAB34,
SPESP1, PARAIL, TBX18, WWP1-AS1, VLDLR-AS1, KDR, H2AC25, PPP1R13B-DT, CHML, TACR1, MSI1, CYBRD1, WNT5A, BPTF, ST20-MTHFS, PAK1IP1, TOP3A, HAND2-AS1, NSD3, PANK1-AS1, LINC01089, TRIM36, BCL2L11, CDC40, TBC1D22A,
G0S2, POLB, OTUD7B, ENSG00000244036, CHTF8, SLC30A7, ZBTB8A, FOXM1, SPRY2, MYCBP2-AS1, DNAAF2, TNS2, C10orf95-AS1, MAP3K4-AS1, IL17RB, JARID2, HADHB, PLA2G12A, ARIH2, CHEK1, KCNA2, IFT56, ATP7B, GEMIN6, RPL17,
SIX3, ENSG00000227543, HNRNPU, ENSG00000259943, RAI1, ENSG00000251298, B3GNT5, GPATCH4, HEY2-AS1, ZSCAN2, AC007029.1, SOX7-AS1, MIR4470, AL365436.2, POLG2, LOC105369167, ENSG00000274605, PREPL, HEXIM2, RABL3, PIK3C2A, L3HYPDH, RN7SL1, PEX13, RNF4,
ST6GAL2, ENSG00000184220, SAV1, CFL1P1, POPDC1-AS1, ENTR1, EIF4B, NKIRAS2, NAF1, TRIM9, SLC25A27, DOK1, PMAIP1, SPRED2, ATE1
